# metal resistance: normal (copper(II) chloride)

Organism: Saccharomyces cerevisiae S288C
Source: Saccharomyces Genome Database phenotype annotations

Genes whose perturbation gives this phenotype (1):
- CDC34 (SCF E2 ubiquitin-protein ligase catalytic subunit CDC34): overexpression, classical genetics PMID:11901211

Parent terms: is a metal resistance: normal
